# Hemoglobin E disease

Organism: Homo sapiens
Source: Orphanet rare diseases and associated genes

Hemoglobin E disease (HbE) is a hemoglobinopathy characterized by production of abnormal variant hemoglobin known as hemoglobin E, with a generally benign, asymptomatic presentation.

Associated genes (1):
- HBB (hemoglobin subunit beta): disease-causing germline mutation(s), PMID:21886666

Identifier: ORPHA:2133
Parent terms: is a Thalassemia
